Genital dwarfism
Homo sapiens, Enrichr library Rare Diseases AutoRIF Gene Lists

Set type: genes associated with a disease
Resource: https://amp.pharm.mssm.edu/geneshot/

Genes (102):
- SOCS3 (suppressor of cytokine signaling 3)
- CYP19A1 (cytochrome P450 family 19 subfamily A member 1)
- SHOX2 (SHOX homeobox 2)
- CEP63 (centrosomal protein 63)
- SOX9 (SRY-box transcription factor 9)
- TRIM37 (tripartite motif containing 37)
- GAN (gigaxonin)
- NPR2 (natriuretic peptide receptor 2)
- FGD6 (FYVE, RhoGEF and PH domain containing 6)
- SELL (selectin L)
- EVC (EvC ciliary complex subunit 1)
- IGF1 (insulin like growth factor 1)
- WNT5A (Wnt family member 5A)
- ARHGEF1 (Rho guanine nucleotide exchange factor 1)
- CPD (carboxypeptidase D)
- RAF1 (Raf-1 proto-oncogene, serine/threonine kinase)
- ARC (activity regulated cytoskeleton associated protein)
- STARD6 (StAR related lipid transfer domain containing 6)
- FGFR2 (fibroblast growth factor receptor 2)
- ORC4 (origin recognition complex subunit 4)
- SHOX (SHOX homeobox)
- DYM (dymeclin)
- DVL2 (dishevelled segment polarity protein 2)
- HNF1A (HNF1 homeobox A)
- DDR2 (discoidin domain receptor tyrosine kinase 2)
- GDF5 (growth differentiation factor 5)
- TRAIP (TRAF interacting protein)
- PHF8 (PHD finger protein 8)
- GPC3 (glypican 3)
- ORC1 (origin recognition complex subunit 1)
- DR1 (down-regulator of transcription 1)
- PTH (parathyroid hormone)
- C3 (complement C3)
- ROR2 (ROR family WNT receptor 2)
- PIP (prolactin induced protein)
- CDC6 (cell division cycle 6)
- GHR (growth hormone receptor)
- SRY (sex determining region Y)
- PPM1E (protein phosphatase, Mg2+/Mn2+ dependent 1E)
- FRS2 (fibroblast growth factor receptor substrate 2)
- FGD1 (FYVE, RhoGEF and PH domain containing 1)
- SIX3 (SIX homeobox 3)
- TPST2 (tyrosylprotein sulfotransferase 2)
- FGF2 (fibroblast growth factor 2)
- CDT1 (chromatin licensing and DNA replication factor 1)
- INSL3 (insulin like 3)
- CNP (2',3'-cyclic nucleotide 3' phosphodiesterase)
- ALAS2 (5'-aminolevulinate synthase 2)
- POC1A (POC1 centriolar protein A)
- ACD (ACD shelterin complex subunit and telomerase recruitment factor)
- FMR1 (fragile X messenger ribonucleoprotein 1)
- PAX8 (paired box 8)
- IGF2 (insulin like growth factor 2)
- BNC1 (basonuclin zinc finger protein 1)
- RUNX2 (RUNX family transcription factor 2)
- FGFR3 (fibroblast growth factor receptor 3)
- RHO (rhodopsin)
- SAFB (scaffold attachment factor B)
- SPRY2 (sprouty RTK signaling antagonist 2)
- HNF1B (HNF1 homeobox B)
- DONSON (DNA replication fork stabilization factor DONSON)
- CDC42 (cell division cycle 42)
- HIC1 (HIC ZBTB transcriptional repressor 1)
- FSHR (follicle stimulating hormone receptor)
- SOX10 (SRY-box transcription factor 10)
- KAT6B (lysine acetyltransferase 6B)
- CASP3 (caspase 3)
- BMPR1B (bone morphogenetic protein receptor type 1B)
- ALB (albumin)
- ORC6 (origin recognition complex subunit 6)
- CENPW (centromere protein W)
- TSHR (thyroid stimulating hormone receptor)
- DVL1 (dishevelled segment polarity protein 1)
- CYFIP1 (cytoplasmic FMR1 interacting protein 1)
- TRH (thyrotropin releasing hormone)
- MYCN (MYCN proto-oncogene, bHLH transcription factor)
- GLI1 (GLI family zinc finger 1)
- DVL3 (dishevelled segment polarity protein 3)
- ZFY (zinc finger protein Y-linked)
- SRD5A2 (steroid 5 alpha-reductase 2)
- COL2A1 (collagen type II alpha 1 chain)
- POMC (proopiomelanocortin)
- PRL (prolactin)
- PCNA (proliferating cell nuclear antigen)
- FGFR1 (fibroblast growth factor receptor 1)
- CISH (cytokine inducible SH2 containing protein)
- HESX1 (HESX homeobox 1)
- BAD (BCL2 associated agonist of cell death)
- BNC2 (basonuclin zinc finger protein 2)
- STAR (steroidogenic acute regulatory protein)
- CTC1 (CST telomere replication complex component 1)
- MAGEA4 (MAGE family member A4)
- PGD (phosphogluconate dehydrogenase)
- EVC2 (EvC ciliary complex subunit 2)
- CLC (Charcot-Leyden crystal galectin)
- GLIS3 (GLIS family zinc finger 3)
- AFP (alpha fetoprotein)
- MPZ (myelin protein zero)
- REN (renin)
- SACS (sacsin molecular chaperone)
- HSD17B2 (hydroxysteroid 17-beta dehydrogenase 2)
- IGSF1 (immunoglobulin superfamily member 1)
